Organism: Dictyostelium discoideum
Source: Gene Ontology annotations
Aspect: biological process
Evidence codes: IBA biological aspect of ancestor

Genes annotated directly (1):
- zntD (zinc transporter): involved in, IBA

GO term: zinc ion import across plasma membrane
The directed movement of zinc(2+) ions from outside of a cell, across the plasma membrane and into the cytosol.
Identifier: GO:0071578
Synonyms: zinc II ion plasma membrane import; zinc II ion transmembrane import; zinc import; zinc ion import into cell; zinc uptake
Parent terms: is a zinc ion transmembrane transport; is a inorganic cation import across plasma membrane
